Organism: Homo sapiens
Source: Harmonizome dataset HMDB Metabolites of Enzymes
Set type: metabolite
Association: protein-metabolite associations by manual literature curation
Measurement: association by literature curation

Genes (34):
LIPG, APOB, MGLL, DGAT1, CPT1B, P4HB, DGAT2, CD36, APOE, SLC27A1, LIPA, CPT2, MTTP, LIPC, LPL, MOGAT1, CEL, PNPLA4, PLB1, LIPF, CES1, CETP, PNPLA3, PNLIP, CPT1A,
MOGAT3, PNLIPRP2, MOGAT2, PNLIPRP1, APOA1, APOA5, LIPE, APOA4, APOC3

Gene set: TG(22:4(7Z,10Z,13Z,16Z)/14:0/20:4(8Z,11Z,14Z,17Z))
Link: http://www.hmdb.ca/metabolites/HMDB54644
